# Uterus-b cell

Organism: Homo sapiens
Source: Harmonizome dataset Tabula Sapiens Gene-Cell Associations
Set type: cell type
Association: gene-cell type associations by differential expression of gene across cell types
Measurement: gene expression by RNA-seq

b cell from uterus associated with CL_0000236 (Tabula Sapiens)

Genes (100):
CCL17, TTN, TPM1, MMP11, ABCA3, NAPSA, KHK, ASB2, AGMAT, CSTB, CTRC, TXNDC5, PKIA, SLC25A4, PBLD, IGF2BP3, ACP5, LAPTM4B, COL11A2, CRYZ, CRYAB, MACROD2, EMC10, PFKP, AKR1B1,
CCL18, LPCAT1, SLC22A31, GCHFR, PPP1R12B, ISYNA1, FADS2, C1QB, SFRP4, WNT5B, FDX1, JSRP1, HOPX, FGF18, SOX12, RAMP1, PRICKLE1, MDH1, ESR1, SC5D, COL1A1, MUC12, KCNQ5, CLEC18A, DPF3,
DENND5B, LYPD3, IAPP, NAT14, TET1, SCGB2A1, TNFAIP6, PDLIM5, HILPDA, DERL3, SYNGR3, CCDC141, QPRT, MZB1, CXCL1, TPM2, ZCCHC12, TESC, ALDH1A2, DUSP4, FTL, S100A9, MYL9, APOE, MEIS2,
SUCLG1, C1QA, IFI6, SLC16A1, TENM4, MFSD2A, ZMYND10, LACTB2, AGRP, QDPR, NRSN2, BNIP3, CHCHD10, SCD, ANXA4, XRCC4, USP2, CFL2, PPP1R16A, ELP5, CTSH, PEPD, PPP1R14A, MAGED1, ATP2A2
